Organism: Canis lupus familiaris
Source: Gene Ontology annotations
Aspect: biological process
Evidence codes: IBA biological aspect of ancestor; IEA electronic annotation; ISS sequence or structural similarity

Genes annotated directly (4):
- SUFU: involved in, IBA; IEA
- PTCH2 (patched 2): involved in, IBA; IEA
- MOSMO (modulator of smoothened): involved in, IBA; IEA
- PRKCD (protein kinase C delta): involved in, IEA; ISS

Genes annotated directly: involved in, IEA (9):
GLI3 GLIS2 GSK3B HERC4 KCTD21 KCTD6 PRKACA PTCH1 VCP

GO term: negative regulation of smoothened signaling pathway
Any process that stops, prevents, or reduces the frequency, rate or extent of smoothened signaling.
Identifier: GO:0045879
Synonyms: down regulation of smoothened signaling pathway; down-regulation of smoothened signaling pathway; downregulation of smoothened signaling pathway; negative regulation of hedgehog signaling pathway; negative regulation of hh signaling pathway; negative regulation of smoothened signalling pathway
Parent terms: is a regulation of smoothened signaling pathway; is a negative regulation of signal transduction
Regulates: negatively regulates smoothened signaling pathway
